Organism: Dictyostelium discoideum
Source: Gene Ontology annotations
Aspect: cellular component
Evidence codes: IEA electronic annotation

Genes annotated directly (1):
- DDB_G0284641 (hypothetical protein): part of, IEA

Further genes annotated to more specific terms (10):
- DDB_G0283075
- tra1 (PIKK family protein kinase)
- DDB_G0267638 (CHR group protein)
- DDB_G0271982 (hypothetical protein)
- DDB_G0271948 (YEATS family protein)
- DDB_G0288747 (myb domain-containing protein)
- DDB_G0287727 (hypothetical protein)
- DDB_G0285275 (hypothetical protein)
- DDB_G0274581 (BRD group protein)
- arpD (actin related protein 4)

GO term: H4/H2A histone acetyltransferase complex
A multisubunit complex that catalyzes the acetylation of histones H4 and H2A.
Identifier: GO:0043189
Synonyms: H4/H2A HAT complex
Parent terms: is a H4 histone acetyltransferase complex
Child terms with annotated genes: NuA4 histone acetyltransferase complex (11)
